Organism: Homo sapiens
Source: Harmonizome dataset CCLE Cell Line Gene Expression Profiles
Set type: cell line
Association: gene-cell line associations by differential expression of gene across cell lines
Measurement: gene expression by microarray

High expression (325):
MFAP4, ZNF18, LOC100286925, MBTPS2, MAP2K4, MAPK1, UBE2L3, GID4, NDNF, CTPS2, PEMT, STX4, COX10, SYAP1, BCKDK, YDJC, MEIS3, RUSF1, ATPAF2, EIF1AX, RTL10, SMCR8, ULK2, DRG2, RBBP7,
PDHA1, ELAC2, COMT, RPL28, ADAMTS3, ZSWIM7, UBB, IL11, SLC5A10, MOSPD2, MAPK7, USP22, PIGL, DDB1, SDHAF2, SCARF2, NYNRIN, PPM1F, NKAP, TRMT2A, LZTR1, MED9, HIC2, ARSI, CSDC2,
PRPSAP2, GABRA2, CRIPT, MIEF2, CDKN2B, GLIPR2, EPN2, COPS3, CRKL, TMEM11, PI4KA, TXLNG, PRDX4, SNHG29, TMEM190, THAP7, DHRS7B, SNAP29, COL8A2, RANBP1, TMEM258, FLCN, TOM1L2, NKAIN4, KLHL22,
ANKRD1, ZNF286A, VKORC1, FLII, PPIL2, AHSP, CA5BP1, ALKBH5, MAGEA8, NCOR1, TEK, MED15, FANCB, APLP1, NATD1, ZDHHC8, MYOCD, DMD, MPV17L2, RPS6KA3, ZRSR2, RTN4R, REPS2, ANKRD52, CCIN,
MS4A12, KAT8, ZNF624, TMEM130, TOP3A, ZNF287, HS3ST3A1, SCO1, HS3ST3B1, UBE2A, NDUFA1, MALSU1, ZNF74, LIN28A, PYDC1, HHAT, SCML1, NECTIN2, PSMD10, TVP23C, ZNF668, SLC7A7, GPC4, ASB3, TMEM98,
DACT3, PABPC4L, XIRP1, PIGA, TSPAN2, KCNJ12, PDE6A, PTCHD1, OLFML1, CTF1, TMEM88, GTPBP8, DMRTA1, MGC12916, BMP6, YY2, PDLIM7, MYL7, LGI1, NT5M, LINC00545, WNT6, PYGM, EMX1, PNLDC1,
ART5, BOD1L2, CAPN6, HMGCLL1, SENP5, SBSPON, SLC1A3, MMP24, HDLBP, KLHL15, CECR7, ARHGAP44, TPH2, DRD5, FAM131B, SEC13, PPP4C, ELOB, POLR2D, PGRMC1, LYSMD1, NUAK1, TMEM242, RAMP2, ULBP2,
ITGA11, SMPX, PSTK, C1orf53, ACYP2, FSTL3, SHMT1, ZFX, LOC728819, MATN3, COL11A1, TOP3B, C5orf34, ZNF629, SPECC1, RCVRN, CEMIP2, SDF2L1, PWWP3B, CDK7, RHOB, SPSB1, MEGF8, P3H4, HAGH,
KCNG1, PALM, SYTL5, MFAP2, TXNRD2, MARK4, SLITRK5, ODAPH, LRRN4, PAX7, C1orf198, ZNF804A, KIAA1191, TGFBR1, MAGEA11, TRNT1, SRGAP3-AS2, CACNA2D3, EPYC, BDKRB1, WNT4, COL16A1, KDR, DPY30, TANGO2,
SIMC1, TBC1D10B, NDUFS4, DUSP1, MYRF, AKAP10, CNN1, CCDC86, FZD1, LSM3, RGS7, LGALS14, MYCN, CUL4B, CDK5, CDO1, NICOL1, TMEM185B, LOC100506929, STEEP1, LAMP2, BRIX1, NDST1, APOO, ATP1B2,
B9D1, PLD3, TTC1, GKN1, TGFB1I1, LOC284865, ISLR, APOC3, SC5D, LOC642852, NOAZFP, FBXW11, ULBP3, GCG, SNRNP27, ADAM3A, NRK, LAMA1, DPH3, PFDN1, SIRT2, LINC01963, TLL1, ATP6V1G3, TNNT2,
HS3ST6, PEX7, NPPB, ZNF281, PAX6, BCLAF3, PFN4, PINK1, LINC00862, MDFI, SUGCT, CD200, ITIH3, KLK13, MAGEB18, LBP, GIP, GNG5, SSC4D, FHL1, EFEMP1, ACOT9, LRRTM4, DNAJC18, PLD6,
NOX4, TRAPPC2L, ALDH1A2, INTS4P1, ANKS1B, COL5A1, MAP2K3, MMP12, ERF, SPARC, LLGL1, WIPI2, SERTM1, LINC00294, FBXO2, ADPRM, CHMP1B, ADSS1, CRELD1, TIAM2, S100A13, NGF, PGR, ENC1, MPRIP

Low expression (343):
CA10 LOC285095 PSME1 BRWD3 IL36G KIAA1328 AXIN1 PLPBP ANKRD31 NFATC2IP ALDOB DNASE2 DLEU2 TMPRSS11B HAAO MANEA CNTROB CNPPD1 CIAO3 TRIML2 ACYP1 SCRT1 SGSM2 FLJ35816 PCF11
GORAB TRIM25 SCYL3 C2CD5 DDB2 TRAPPC11 REV3L MARCHF8 SNORA71B CPSF6 PHF24 LOC100506530 TASL UBC RHOT2 GZMB IFI30 ASH1L PDYN OBP2B LINS1 ING2 RAB40C CFAP97D1 SNX16
MIR205 RTBDN YY1AP1 ACAD10 LOC286178 UFSP2 SLC23A1 BCL2L14 GHSR TRIM21 OR1C1 LINC00487 ZNF292 MGC15885 RNF135 PGBDF PTAFR ETFDH LOC100507419 ACKR5 IL40 SERPINF2 PARP6 MS4A2 RGS22
MOBP SPX GSR LRRC37A5P LOC100506286 LRCH3 ABCA9 CD244 TCF3 GLYATL1 ACBD5 SPO11 SFI1 CHMP7 LRRC28 EXOC3L4 TEX12 CAPN15 PCM1 DECR2 PROX2 DNAH7 TAC4 CATSPER2 SMIM8
SLC68A1 PPP6R2 ADIG TREH CPLANE2 LOC100130331 GBE1 LOC100506858 AVIL LOC100130700 MLLT10 NPRL3 HTR3C ZBTB7A TTLL13 LINC01590 DDX17 RPL13P5 TCHP NEK9 MBD2 CSNK1G1 SPDYE1 ST8SIA5 MADCAM1
MUTYH IKBKB PRIMPOL RNF168 HLF CEP44 LOC284837 SND1-IT1 PIK3R5 H4C13 ODAM ATP6V0D2 ACP4 RBBP6 MYO1A KRT78 POM121L2 LINC00320 BDH1 AGPAT5 CDKN2AIP ZNF540 LOC100505782 DCAF11 HEATR4
DNAJC5B GON4L CLDN14 DPM3 SLC23A3 ICOS GAS2L2 CLK2 TAF7L PPM1E PHF3 MYRFL CRLF3 DAPL1 RUSC1 WDR90 RIT1 XYLB CHI3L2 CLCN3 PRSS1 ZNF596 ASB7 VPS13B DHX58
FOXJ1 FAR1 CCL4 MCCC1 MTMR9LP TRIM35 CYB561D1 TSNAXIP1 SPIN4 DDX11 IFNA6 KCNK4 NCAPH2 DPEP2 KMT2E IRF2 SENP3 CALR3 VN1R5 APOL4 PLA2G6 LOC100499489 CELF6 CEP162 XPO7
CCDC134 DNAAF11 WDR76 ASCC3 HMCN2 KRT38 MYNN TSPAN1 KRTAP7-1 HCN3 ZNF384 GUSBP11 TMA16 SPATA46 FRMD7 KLHL6 SHPK LINC00474 CRYGS ARL6IP6 CPB2 CLEC12A C1orf162 CALY PIDD1
LOC90834 OASL OR5E1P ADCY4 PIGC ZNF395 POGK PKHD1 IL18RAP KLHL20 SMARCC2 GP2 ABHD3 SLC35A1 LOC283588 TNFRSF13C GPSM2 MYD88 ZNF345 CNTRL TGM5 SPSB2 ZNF749 FAM111A HMGB2
ZNF142 UBE2DNL PCDH19 FHIP2B POFUT3 STAM2 AGR3 ATN1 ZC3H10 OR2C1 GPHN TIPE1 HLA-DMA LOC100506459 ATXN2L PPP2R2A SERPINA10 ATG9B TJAP1 SYT8 C22orf39 BORCS5 LINC01618 MRPL28 ADGRE2
CHD9 RBBP8 C10orf53 HLA-DRA CLTC-IT1 STARD8 INTS10 PILRA LINC02873 ATAD3C MRPS14 THUMPD1 LOC93432 INTS6 ANKUB1 POLD3 PGAP6 OSTM1-AS1 LOC100506354 CLEC3B HSF4 ZNF253 AMY2B USP12 KIF5A
NOXO1 FAM161B DRICH1 ZNF692 LUC7L INSL4 ZNF592 CRYGB LPA CSNK1G2 SOX5 PITPNM3 RIF1 SIGLEC10 GUCA1A CABIN1 CFAP97 CNBD2 USP8 LOC100506498 GUCY2C EPO SCO2 INTS9 OMD
SLC22A13 SNORA61 SCGB3A2 PPID NAGA ABI1 FFAR1 PRSS33 SMPD3 ST7-AS2 METTL26 KRTAP2-4 ARHGAP12 MDS2 FBXO8 WFDC10A CLDN8 PROP1

Set: SNU182
